GO term: UDP-N-acetylglucosamine diphosphorylase activity
Species: Caenorhabditis elegans
Database: Gene Ontology annotations
Description: Catalysis of the reaction: N-acetyl-alpha-D-glucosamine 1-phosphate + UTP = diphosphate + UDP-N-acetyl-alpha-D-glucosamine.
Identifier: GO:0003977
Synonyms: UDP-N-acetylglucosamine pyrophosphorylase activity
Parent terms: is a uridylyltransferase activity
Aspect: molecular function
Evidence codes: IBA biological aspect of ancestor

Shown not to apply (1):
- C36A4.4 (putative UDP-N-acetylglucosamine pyrophosphorylase): enables, IBA
